ventral trunk neural crest cell migration
Gallus gallus, Gene Ontology annotations

The movement of trunk neural crest cells from the neural tube, travelling ventrally through the anterior half of each sclerotome. Trunk neural crest cells that remain in the sclerotome form the dorsal root ganglia containing the sensory neurons. Trunk neural crest cells that continue more ventrally form the sympathetic ganglia, the adrenal medulla, and the nerve clusters surrounding the aorta.

Identifier: GO:0036486
Synonyms: trunk NCC migration through anterior sclerotome; trunk NCC migration within somite; ventral trunk NCC migration
Parent terms: is a trunk neural crest cell migration
Aspect: biological process
Evidence codes: IEA electronic annotation

Genes annotated directly (1):
- NRP2 (neuropilin 2): involved in, IEA
